Organism: Saccharomyces cerevisiae S288C
Source: Gene Ontology annotations
Aspect: biological process
Evidence codes: IMP mutant phenotype

Genes annotated directly (1):
- YFH1 (ferroxidase): involved in, IMP PMID:16371422

GO term: response to iron(II) ion
Any process that results in a change in state or activity of a cell or an organism (in terms of movement, secretion, enzyme production, gene expression, etc.) as a result of an iron(II) ion stimulus.
Identifier: GO:0010040
Synonyms: response to iron(II)
Parent terms: is a response to iron ion
